Usher syndrome type 3
Homo sapiens, Rat Genome Database disease ontology annotations

An Usher syndrome characterized by progressive hearing loss typically beginning in late childhood, variable vestibular dysfunction and onset of retinitis pigmentosa by the second decade of life.

Identifier: DOID:0110828
Synonyms: USH3; Usher Syndrome, Type III
Parent terms: is a Usher syndrome
Child terms with annotated genes: Usher syndrome type 3A (1); Usher syndrome type 3B (1)
Evidence codes: IAGP association of genotype and phenotype; ISS sequence or structural similarity

Genes annotated directly (2):
- HARS1 (histidyl-tRNA synthetase 1): IAGP from ClinVar PMID:28492532
- CLRN1 (clarin 1): IAGP from ClinVar; IAGP from ClinVar PMID:11524702; IAGP from ClinVar PMID:17407589; 9 more
